# Glutaric acidemia type 3

Organism: Homo sapiens
Source: Orphanet rare diseases and associated genes

A rare inborn error of metabolism characterized by abnormally high urinary excretion of glutaric acid due to peroxisomal glutaryl-CoA oxidase deficiency. There is no association with a specific clinical phenotype.

Associated genes (1):
- SUGCT (succinyl-CoA:glutarate-CoA transferase): disease-causing germline mutation(s), PMID:18926513

Identifier: ORPHA:35706
Parent terms: is a Disorder of peroxisomal alpha-, beta- and omega-oxidation; is a Energy metabolism disorder with epilepsy
